# ACID BLUE 129

Organism: Homo sapiens
Source: DGIdb

Targets (19):
- ALDH1A1 (aldehyde dehydrogenase 1 family member A1): DTC
- BAZ2B (bromodomain adjacent to zinc finger domain 2B): DTC
- EHMT2 (euchromatic histone lysine methyltransferase 2): DTC
- FEN1 (flap structure-specific endonuclease 1): DTC
- GNAS (GNAS complex locus): DTC
- KDM4A (lysine demethylase 4A): DTC
- L3MBTL1 (L3MBTL histone methyl-lysine binding protein 1): DTC
- MAPK1 (mitogen-activated protein kinase 1): DTC
- MAPT (microtubule associated protein tau): DTC
- NPSR1 (neuropeptide S receptor 1): DTC
- NSD2 (nuclear receptor binding SET domain protein 2): DTC
- PLK1 (polo like kinase 1): DTC
- POLB (DNA polymerase beta): DTC
- POLH (DNA polymerase eta): DTC
- POLK (DNA polymerase kappa): DTC
- RAPGEF3 (Rap guanine nucleotide exchange factor 3): DTC
- RECQL (RecQ like helicase): DTC
- THRB (thyroid hormone receptor beta): DTC
- WRN (WRN RecQ like helicase): DTC
